Set: PMC10671441__F4
Species: Homo sapiens
Database: Harmonizome dataset PFOCR Pathway Figure Associations 2024
Description: IPA Core analysis of the Epithelial Adherens Junctions Signaling in SW480 AHCY deficient cells with increased expression of LEF1 protein (Pathway Figure Optical Character Recognition, )
Study: PMC10671441
Link: https://pfocr.wikipathways.org/figures/PMC10671441__F4.html
Set type: pathway
Association: protein-pathway associations extracted from figures in published literature
Measurement: association by literature curation

Genes (35):
- ACTR2 (actin related protein 2)
- AFDN (afadin, adherens junction formation factor)
- ARHGAP35 (Rho GTPase activating protein 35)
- ARHGEF17 (Rho guanine nucleotide exchange factor 17)
- BAIAP2 (BAR/IMD domain containing adaptor protein 2)
- CDH1 (cadherin 1)
- CDH2 (cadherin 2)
- CRK (CRK proto-oncogene, adaptor protein)
- ECT2 (epithelial cell transforming 2)
- EGF (epidermal growth factor)
- EGFR (epidermal growth factor receptor)
- FARP2 (FERM, ARH/RhoGEF and pleckstrin domain protein 2)
- FER (FER tyrosine kinase)
- FGF1 (fibroblast growth factor 1)
- FGFR1 (fibroblast growth factor receptor 1)
- FYN (FYN proto-oncogene, Src family tyrosine kinase)
- HGF (hepatocyte growth factor)
- IGF1R (insulin like growth factor 1 receptor)
- IQGAP1 (IQ motif containing GTPase activating protein 1)
- MAGI2 (membrane associated guanylate kinase, WW and PDZ domain containing 2)
- NANOS1 (nanos C2HC-type zinc finger 1)
- NAV2 (neuron navigator 2)
- NF2 (NF2, moesin-ezrin-radixin like (MERLIN) tumor suppressor)
- PTEN (phosphatase and tensin homolog)
- RHOA (ras homolog family member A)
- SNAI1 (snail family transcriptional repressor 1)
- SNAI2 (snail family transcriptional repressor 2)
- STK11 (serine/threonine kinase 11)
- TGFB2 (transforming growth factor beta 2)
- TIAM1 (TIAM Rac1 associated GEF 1)
- VCL (vinculin)
- WAS (WASP actin nucleation promoting factor)
- WASF1 (WASP family member 1)
- YAP1 (Yes1 associated transcriptional regulator)
- ZBTB33 (zinc finger and BTB domain containing 33)
